Organism: Synechococcus elongatus PCC 7942
Source: iModulonDB, dataset elprecise300
Method: independent component analysis of an RNA expression compendium
Expression variance explained: 4.09%

Member genes:
- Synpcc7942_0069
- Synpcc7942_0085
- Synpcc7942_0086
- Synpcc7942_0100
- Synpcc7942_0195
- Synpcc7942_0312
- Synpcc7942_0370
- Synpcc7942_0422
- Synpcc7942_0498
- Synpcc7942_0499
- Synpcc7942_0573
- Synpcc7942_0703
- Synpcc7942_0704
- Synpcc7942_0705
- Synpcc7942_0768
- Synpcc7942_0769
- Synpcc7942_0770
- Synpcc7942_1027
- Synpcc7942_1040
- Synpcc7942_1041
- Synpcc7942_1227
- Synpcc7942_1301
- Synpcc7942_1419
- Synpcc7942_1420
- Synpcc7942_1445
- Synpcc7942_1446
- Synpcc7942_1579
- Synpcc7942_1636
- Synpcc7942_1784
- Synpcc7942_2115
- Synpcc7942_2233
- Synpcc7942_2301
- Synpcc7942_2352
- Synpcc7942_2404
- Synpcc7942_2458
- Synpcc7942_2552
- Synpcc7942_2553
- Synpcc7942_2554
- Synpcc7942_B2628
- Synpcc7942_B2655
- Synpcc7942_B2632

iModulon: Comp-2 iModulon
Category: uncharacterized
